DWORSCHAK-PUNETHA NEURODEVELOPMENTAL SYNDROME
Homo sapiens, Rat Genome Database disease ontology annotations

This disease is an autosomal recessive disorder characterized mainly by global developmental delay and mildly impaired intellectual development (IQ range 77 to 85), often with behavioral abnormalities, including autism spectrum disorder and hyperactivity.

Identifier: DOID:9000876
Synonyms: DWOPNED; PLXNA1-related condition; PLXNA1-related neurodevelopmental disorder
Parent terms: is a Neurodevelopmental Disorders
Evidence codes: IAGP association of genotype and phenotype

Genes annotated directly (1):
- PLXNA1 (plexin A1): IAGP from ClinVar; IAGP from OMIM; IAGP from ClinVar PMID:17576681; 4 more
